Organism: Drosophila melanogaster
Source: Gene Ontology annotations
Aspect: biological process
Evidence codes: ISS sequence or structural similarity

Genes annotated directly (3):
- Efa6 (Exchange factor for Arf 6): involved in, ISS
- siz (schizo): involved in, ISS
- step (steppke): involved in, ISS

GO term: positive regulation of ARF protein signal transduction
Any process that activates or increases the frequency, rate or extent of ARF protein signal transduction.
Identifier: GO:0032014
Synonyms: up regulation of ARF protein signal transduction; up-regulation of ARF protein signal transduction; upregulation of ARF protein signal transduction
Parent terms: is a regulation of ARF protein signal transduction; is a positive regulation of small GTPase mediated signal transduction
Regulates: positively regulates ARF protein signal transduction
